Organism: Caenorhabditis elegans
Source: WormBase anatomy annotations

Genes expressed here (73):
- lin-35 (Retinoblastoma-like protein homolog lin-35): WBPaper00003329
- alg-1 (Protein argonaute-1): WBPaper00034755
- ddb-1 (DNA damage-binding protein 1): WBPaper00028868
- lag-2 (Protein lag-2): WBPaper00006450; WBPaper00038408
- sur-2 (Mediator of RNA polymerase II transcription subunit 23): WBPaper00002286
- sel-2 (Putative neurobeachin homolog): WBPaper00028987 | uncertain, WBPaper00005281
- lin-25 (Protein lin-25): WBPaper00003330
- egl-17 (uncharacterized protein): WBPaper00005841; WBPaper00006348; WBPaper00029401; 1 more
- ceh-20 (Homeobox protein ceh-20): WBPaper00025016; WBPaper00028766; WBPaper00035102
- lin-36 (Protein lin-36): WBPaper00003632
- vrk-1 (Serine/threonine-protein kinase VRK1): WBPaper00035100
- eor-1 (C2H2-type domain-containing protein;Zinc finger protein): WBPaper00005344
- sel-1 (S5 DRBM domain-containing protein): WBPaper00002660
- sop-3 (Mediator complex subunit 1;Mediator of RNA polymerase II transcription subunit 1.1): WBPaper00004616
- pry-1 (Axin-like protein pry-1): WBPaper00005278
- osm-11 (Notch ligand osm-11): WBPaper00032102
- lip-1 (Dual specificity protein phosphatase lip-1): WBPaper00004542
- bar-1 (Beta-catenin/armadillo-related protein 1): WBPaper00003200
- puf-8 (PUM-HD domain-containing protein): WBPaper00028346
- smp-1 (Sema domain-containing protein;Semaphorin-1A): WBPaper00025240
- ref-2 (Zinc finger transcription factor ref-2): WBPaper00005355
- gon-14 (HAT C-terminal dimerization domain-containing protein): WBPaper00026963
- lin-14 (Protein lin-14): WBPaper00001137; WBPaper00001468
- trr-1 (Transcription-associated protein 1): WBPaper00013412
- dpl-1 (Transcription factor dpl-1): WBPaper00004635
- lin-11 (Protein lin-11): WBPaper00005954
- wdr-5.1 (WD repeat-containing protein wdr-5.1): WBPaper00032309
- sem-4 (Spalt-like protein sem-4): WBPaper00004300
- let-23 (Receptor tyrosine-protein kinase let-23;receptor protein-tyrosine kinase): WBPaper00002436; WBPaper00003566
- let-418 (Protein let-418): WBPaper00004491
- apx-1 (Anterior pharynx in excess protein 1;Delta-like protein;EGF-like domain-containing protein): WBPaper00006450
- daf-12 (Nuclear hormone receptor HR3;Nuclear hormone receptor family member daf-12): WBPaper00004181
- let-7 (ncRNA): WBPaper00026854
- dep-1 (Receptor-type tyrosine-protein phosphatase dep-1): WBPaper00025197
- syg-2 (Nephrin;Synaptogenesis protein syg-2): WBPaper00006489
- nhr-25 (Nuclear hormone receptor family member nhr-25): WBPaper00024419
- egl-18 (Putative transcription factor egl-18): WBPaper00005609
- smo-1 (Small ubiquitin-related modifier): WBPaper00024467
- cki-2 (Cyclin-dependent kinase inhibitor domain-containing protein): WBPaper00034720
- lin-53 (putative histone-binding protein lin-53): WBPaper00003329
- lin-31 (Protein lin-31): WBPaper00003078; WBPaper00004442
- pig-1 (Maternal embryonic leucine zipper kinase): uncertain, WBPaper00027680
- cdf-1 (Cation diffusion facilitator family protein 1;Zinc transporter 1): WBPaper00005255
- lin-4 (ncRNA): WBPaper00026854
- let-502 (Rho-associated protein kinase let-502): WBPaper00041530
- sel-8 (Protein lag-3): WBPaper00004207
- sem-5 (Sex muscle abnormal protein 5): WBPaper00027119
- dab-1 (PID domain-containing protein): WBPaper00006219
- mir-84 (ncRNA): WBPaper00025025
- set-2 (Histone-lysine N-methyltransferase set-2): WBPaper00032309; WBPaper00035979
- plx-1 (Sema domain-containing protein): WBPaper00005257; WBPaper00025240
- dre-1 (F-box domain-containing protein;F-box protein dre-1): WBPaper00029151
- sur-5 (Acetoacetyl-CoA synthetase): WBPaper00003142
- dsl-1 (Delta-like protein dsl-1): WBPaper00006450
- cki-1 (Cyclin-dependent kinase inhibitor 1): WBPaper00003201; WBPaper00029059
- let-60 (Ras protein let-60): WBPaper00003049
- unc-62 (Homeobox protein unc-62): WBPaper00029055; WBPaper00035102
- evl-20 (ADP-ribosylation factor-like protein 2): WBPaper00005256
- lin-13 (Zinc finger protein lin-13): uncertain, WBPaper00004202
- lin-39 (Homeobox protein lin-39): WBPaper00001767; WBPaper00003007; WBPaper00027035; 2 more
- set-1 (Histone-lysine N-methyltransferase set-1;SET domain-containing protein): WBPaper00005352
- vav-1 (Protein vav;Protein vav-1): WBPaper00026909
- dpy-22 (Mediator of RNA polymerase II transcription subunit 12): WBPaper00005632
- eps-8 (SAM domain-containing protein;SH3 domain-containing protein): WBPaper00027626
- pak-1 (Serine/threonine-protein kinase pak-1): WBPaper00041589
- ect-2 (Protein ECT2): WBPaper00026774
- atg-4.1 (Cysteine protease atg-4.1): WBPaper00029055
- eor-2 (EOR-2): WBPaper00005344
- apr-1 (Adenomatous polyposis coli protein;Adenomatous polyposis coli protein-related protein 1): WBPaper00003991
- let-765 (Protein strawberry notch homolog): WBPaper00036029
- lin-12 (lin-12/Notch intracellular domain): WBPaper00003203; WBPaper00002277; WBPaper00041920
- set-16 (PHD-type domain-containing protein): WBPaper00035979
- alx-1 (Apoptosis-linked gene 2-interacting protein X 1): WBPaper00026869

Structure: P6.p hermaphrodite
Identifier: WBbt:0008125
Parent terms: is a P6.p; is a vulval precursor cell
